# mycophenolate mofetil

Organism: Homo sapiens
Source: Harmonizome dataset GAD Gene-Disease Associations
Set type: disease
Association: gene-disease associations curated from genetic association studies
Measurement: genetic association by data aggregation from genome-wide association and other genetic association studies

Genes (7):
- UGT1A7 (UDP glucuronosyltransferase family 1 member A7)
- IMPDH2 (inosine monophosphate dehydrogenase 2)
- UGT1A1 (UDP glucuronosyltransferase family 1 member A1)
- UGT2B7 (UDP glucuronosyltransferase family 2 member B7)
- UGT1A9 (UDP glucuronosyltransferase family 1 member A9)
- ABCC2 (ATP binding cassette subfamily C member 2)
- IMPDH1 (inosine monophosphate dehydrogenase 1)
